# Monocyte, Salivary gland

Organism: Homo sapiens
Source: CellMarker 2.0
Tissue: Salivary gland
Condition: normal

Marker genes (3):
- CD14 (CD14 molecule): experiment (PMID 33101705, 34594326, 35113815)
- CD68 (CD68 molecule): experiment (PMID 35113815)
- FCGR3A (Fc gamma receptor IIIa): reported as CD16; experiment (PMID 33101705, 35113815)

Cell Ontology: CL:0000576
Papers: The differential immune responses to COVID-22 in peripheral and lung revealed by single-cell RNA sequencing. Cell discovery 2020 (PMID 33101705) | NKp33 Receptor Upregulation in Salivary Glands of Sjögren's Syndrome Characterizes Ectopic Lymphoid Structures and Is Restricted by Rituximab Treatment. Frontiers in immunology 2021 (PMID 34594326) | Lysosomal exocytosis of HSP70 stimulates monocytic BMP6 expression in Sjögren's syndrome. The Journal of clinical investigation 2022 (PMID 35113815)
